Organism: Mus musculus
Source: miEAA, miRBase Seed family mature

microRNAs (1):
mmu-miR-6961-5p

microRNA set: GACUGGG
